Disease: familial hypobetalipoproteinemia 1
Species: Danio rerio
Database: Alliance of Genome Resources disease annotations
Description: A hypobetalipoproteinemia that has material basis in mutation in the APOB gene on chromosome 2p24.
Identifier: DOID:0111062
Synonyms: Abetalipoproteinemia, Normotriglyceridemic, Steinbert Type; Acanthocytosis with Hypobetalipoproteinemia; Apolipoprotein B Deficiencies; Apolipoprotein B Deficiency; Apolipoprotein B Deficiency Disease; Familial Hypobetalipoproteinemia, Apolipoprotein B
Parent terms: is a hypobetalipoproteinemia
Evidence codes: IEA electronic annotation

Associated genes (3):
- apoba (apolipoprotein Ba): implicated via orthology, IEA based on APOB (Hsa)
- apobb.1 (apolipoprotein Bb, tandem duplicate 1): implicated via orthology, IEA based on APOB (Hsa)
- apobb.2 (apolipoprotein Bb, tandem duplicate 2): implicated via orthology, IEA based on APOB (Hsa)
